Homochlorcyclizine
Homo sapiens, DSigDB

Evidence: PubChem bioassay activity

Targets (2):
- NFE2L2 (NFE2 like bZIP transcription factor 2): Ratio Potency (uM) 5.1078 uM
- TDP1 (tyrosyl-DNA phosphodiesterase 1): Potency 5.9569 uM
